Organism: Drosophila melanogaster
Source: GTRD 18.06
Method: at least one ChIP-seq meta-cluster of the factor in the promoter, -1000 to +100 bp from the transcription start site

Bound genes (12):
CG12643, CG14100, CG2930, CG4586, Dll, eIF2Bbeta, GstT4, lncRNA:CR42794, Ptpmeg2, Setd3, Ugalt, yin

Factor: FoxP (Forkhead box P)
